transmedullary neuron Tm3-6
Drosophila melanogaster, Alliance of Genome Resources curated wild-type expression

Transmedullary neuron that arborizes in medulla layers M3, M6, M7-M10, and projects to the lobula (Morante and Desplan, 2008).

Identifier: FBbt:00110129
Synonyms: Tm3-6
Parent terms: is a transmedullary neuron

Genes expressed here (2):
- ey (eyeless): (adult stage, in situ reporter) PMID:18403201
- ap (apterous): (adult stage, in situ reporter) PMID:18403201
